Set: Intervertebral disc disorder
Species: Homo sapiens
Database: Enrichr library DisGeNET
Set type: genes associated with a disease
Resource: https://www.disgenet.org

Genes (30):
- COL9A3 (collagen type IX alpha 3 chain)
- ASPN (asporin)
- ADAMTS5 (ADAM metallopeptidase with thrombospondin type 1 motif 5)
- IFNG (interferon gamma)
- IL1B (interleukin 1 beta)
- CILP (cartilage intermediate layer protein)
- MIR494 (microRNA 494)
- BMP2 (bone morphogenetic protein 2)
- VDR (vitamin D receptor)
- ADAMTS1 (ADAM metallopeptidase with thrombospondin type 1 motif 1)
- ACAN (aggrecan)
- MIR34A (microRNA 34a)
- CASP3 (caspase 3)
- TIMP1 (TIMP metallopeptidase inhibitor 1)
- TIMP3 (TIMP metallopeptidase inhibitor 3)
- ADAMTS3 (ADAM metallopeptidase with thrombospondin type 1 motif 3)
- MIR125A (microRNA 125a)
- MMP14 (matrix metallopeptidase 14)
- IL6 (interleukin 6)
- HIF1A (hypoxia inducible factor 1 subunit alpha)
- TNF (tumor necrosis factor)
- IL17A (interleukin 17A)
- THBS2 (thrombospondin 2)
- COL11A1 (collagen type XI alpha 1 chain)
- ADAMTS4 (ADAM metallopeptidase with thrombospondin type 1 motif 4)
- MIR193A (microRNA 193a)
- MIR155 (microRNA 155)
- MIR27A (microRNA 27a)
- GDF5 (growth differentiation factor 5)
- COL9A2 (collagen type IX alpha 2 chain)
